Transcription factor: KLRG1 (killer cell lectin like receptor G1)
Species: Homo sapiens
Database: TFLink, small- and large-scale evidence

Targets (2):
- PC (pyruvate carboxylase)
- INS (insulin)
